N-terminal peptidyl-serine acetylation (GO:0017198)
Drosophila melanogaster, FlyEnrichr library GO Biological Process GeneRIF

Set type: genes linked to the term through PubMed papers that mention both

Genes (13):
192347, Ada2a, chm, cid, speck, Gcn5, hyx, Iswi, JIL-1, Jra, Pc, san, vtd
